# delayed onset of actin cortical patch internalization

Organism: Schizosaccharomyces pombe
Source: PomBase single-locus phenotype annotations

A cellular process phenotype observed in the vegetative growth phase of the life cycle in which actin cortical patch internalization begins later than normal. Actin cortical patch internalization is the process in which the patch moves from the cell surface to the inside of the cell.

Genes whose perturbation gives this phenotype (7):
- apl3 (AP-2 adaptor complex subunit Alp3): apl3delta (deletion, microscopy) PMID:26749213
- sec3 (exocyst complex subunit Sec3): sec3-913 (amino_acid_mutation, Not assayed or wild type, microscopy) PMID:22891673
- dip1 (endocytosis protein Dip1): dip1delta (deletion, microscopy) PMID:21620704
- adf1 (cofilin): adf1-1 (amino_acid_mutation, Not assayed or wild type, microscopy) PMID:20705466
- wsp1 (actin assembly factor): wsp1delta (deletion, microscopy) PMID:16087707
- acp1 (F-actin-capping protein alpha subunit): acp1delta (deletion, microscopy) PMID:31927482
- fim1 (fimbrin): fim1-A2 (partial_amino_acid_deletion, Not assayed or wild type, microscopy) PMID:21642440; fim1delta (deletion, microscopy) PMID:20705466; fim1delta (deletion, microscopy) PMID:20705471

Identifier: FYPO:0000745
Synonyms: delayed actin cortical patch internalization; delayed onset of abnormal actin cortical patch internalization during vegetative growth; delayed onset of actin cortical patch internalisation; delayed onset of actin patch internalization; delayed onset of F-actin patch internalization
Parent terms: is a abnormal actin cortical patch internalization
